Transcription factor: PLSCR1 (phospholipid scramblase 1)
Species: Homo sapiens
Database: ChEA3 tissue library, breast
Content: genes co-expressed with the factor in samples of this tissue

Co-expressed genes (300):
DDX60, DTX3L, OAS1, CMPK2, PARP9, RTP4, IFIH1, IFI44, OAS2, OAS3, USP18, RIGI, NMI, EIF2AK2, STAT1, SAMD9, IFIT5, UBE2L6, HERC6, PARP14, IFIT1, LAP3, BATF2, IFI35, LAMP3,
EPSTI1, MX1, TAP1, ETV7, IFITM1, RARRES1, IFIT2, IFIT3, IFI6, IFI44L, NCOA7, TDRD7, DDX60L, TAP2, CXCL11, COMMD2, ZNFX1, WARS1, HERC5, KLHDC7B, PSMB9, GBP3, IFITM3, SP110, CHMP5,
RSAD2, IFI27, B2M, GBP1, TIMMDC1, SECTM1, SAMD9L, HELZ2, VAPA, IFNB1, CCDC71L, RP11-746P2.6, PSMB8, APOL2, OASL, TRANK1, TRIM31, TRIM69, SELENOF, IGFBP3, METTL4, PSME2, TRIM14, NCK1, APOL1,
LCN2, TMEM51, CXCL16, ZC3HAV1, IRF1, KLK10, CLTRN, ISG15, SFT2D1, TMEM14A, ADAR, PLSCR2, IDO1, CSTB, PPP1CB, DHX36, GTF2A2, KLK6, POLR2K, APOL6, CXCL17, XXBAC-BPG181B23.6, UBE2B, PRTFDC1, DYNLT1,
LY6E, STX19, CLDN7, TRIM21, TM4SF1, CXCL10, HORMAD1, DRAM2, SAMHD1, PSME1, OPTN, FANCL, TRIM5, CMPK1, IFNL1, SFTA2, TLR1, MX2, GNG5, ABRACL, RAP1A, ABI1, CIAO2A, TMEM123, C6orf62,
IFNL3, GIPC2, PSMA3, ABHD3, MYRFL, DHX58, RP11-471M2.4, CLINT1, TACSTD2, FAM3C, ALDH1A3, CMAS, FTH1, STK24, STX12, CASP7, PSME3IP1, WTAP, IFNL2, DPP4, RBX1, SMIM30, LGALS4, UFM1, TMEM50A,
LITAF, CTSH, RP11-461G12.2, CDKN2A, ERAP1, LYPD2, GCA, RP11-886H22.1, SCGB1A1, CASP4, STAT2, KCNK1, RHEB, XAF1, PDZK1IP1, AC098826.5, TAX1BP1, POT1, PTS, SQOR, IRF2, CXCL6, PAICSP1, UBE2J1, XXBAC-BPG170G13.31,
NAMPT, KRT20, FGF2, C21orf91, SLFN5, RAP2B, RDH10, SP100, COX17, C5orf22, NAB1, PDCD10, YWHAH, ATP6V0E1, SNU13, PSAT1, LRRC8D, TM4SF4, NFE2L2, IRF9, SDCBP, SH2D7, TMEM179B, PSMB2, PLAAT4,
ERICH5, AKIRIN2, MYL12A, SUB1, SERPINB1, RP11-819M15.2, CFB, BCAP29, PPIA, ZNG1B, CRIPT, SLC18B1, RPL13AP3, RP11-49K24.6, ACTR3, C4orf33, SERP1, ADGRF1, H1-0, NDUFB4, EFR3A, TRIM25, ICAM1, PLGRKT, RP11-234A1.1,
ATP6V1E1, ST6GALNAC5, FOXN2, PLAAT2, CHRAC1, RP11-428J1.2, NTSR1, KLK5, RP11-758I14.3, CXCL5, CAMTA1, PSMG2, RCAN1, MFSD1, ITFG1, ARPC5, PIGK, SNTB1, CAMK2N1, MAGOHB, CEBPG, ARPC1B, CXCL8, ZFAND6, SELENOT,
TMEM165, MTRR, PAN3, MAL2, OSTF1, AIM2, RPL10AP2, CASP1, IL22RA1, DMAC1, PSMB10, MTHFS, ARL14, NMUR2, WWTR1, TMOD1, CYB5B, AC005480.1, EMC2, SLC15A3, ASF1A, MSRB2, SESTD1, LHFPL2, RP11-691N7.6,
APOBEC3B, CBFB, GBP2, TNFAIP2, BTG3, GBP4, RIPK2, LRRC8B, BLZF1, DYNC1LI2, AHR, GABARAPL2, LEMD1, STEAP1, BST2, KLF3, RNF13, ANXA1, RAB11A, TMEM59, PIK3CB, ISG20, COQ10B, SLPI, SPTSSA
